# regulation of ARF protein signal transduction

Organism: Bos taurus
Source: Gene Ontology annotations
Aspect: biological process
Evidence codes: IBA biological aspect of ancestor; IEA electronic annotation

Any process that modulates the frequency, rate or extent of ARF protein signal transduction.

Genes annotated directly (2):
- ARFGAP1 (ADP ribosylation factor GTPase activating protein 1): involved in, IBA
- GIT1 (GIT ArfGAP 1): involved in, IEA; IBA

Genes annotated directly: involved in, IEA (17):
- PSD (pleckstrin and Sec7 domain containing)
- ARFGEF2 (ADP ribosylation factor guanine nucleotide exchange factor 2)
- PSD4 (pleckstrin and Sec7 domain containing 4)
- IQSEC3 (IQ motif and Sec7 domain ArfGEF 3)
- IQSEC1 (IQ motif and Sec7 domain ArfGEF 1)
- IQSEC2 (IQ motif and Sec7 domain ArfGEF 2)
- GIT2 (GIT ArfGAP 2)
- PSD2 (pleckstrin and Sec7 domain containing 2)
- GBF1 (golgi brefeldin A resistant guanine nucleotide exchange factor 1)
- ARFGEF1 (ADP ribosylation factor guanine nucleotide exchange factor 1)
- CYTH2 (cytohesin 2)
- CYTH4 (cytohesin 4)
- ARFGEF3 (ARFGEF family member 3)
- CYTH3 (cytohesin 3)
- FBXO8 (F-box protein 8)
- CYTH1 (cytohesin 1)
- PSD3 (pleckstrin and Sec7 domain containing 3)

Further genes annotated to more specific terms (1):
MAPRE2

Identifier: GO:0032012
Parent terms: is a regulation of small GTPase mediated signal transduction
Regulates: regulates ARF protein signal transduction
Child terms with annotated genes: positive regulation of ARF protein signal transduction (1)
